# SLC25A21-AS1

Organism: Homo sapiens
Source: Enrichr library lncHUB lncRNA Co-Expression
Set type: genes whose expression correlates most with the named gene across public RNA-seq samples
Resource: https://amp.pharm.mssm.edu/lnchub/

Genes (100):
- APH1B (aph-1B gamma-secretase subunit)
- ARHGAP6 (Rho GTPase activating protein 6)
- ATP8A1 (ATPase phospholipid transporting 8A1)
- BBS1 (Bardet-Biedl syndrome 1)
- BEX2 (brain expressed X-linked 2)
- BEX4 (brain expressed X-linked 4)
- BORCS7 (BLOC-1 related complex subunit 7)
- BRMS1L (BRMS1 like transcriptional repressor)
- C11orf71 (chromosome 11 open reading frame 71)
- C17orf113 (chromosome 17 open reading frame 113)
- CALCOCO1 (calcium binding and coiled-coil domain 1)
- CCDC154 (coiled-coil domain containing 154)
- CERS4 (ceramide synthase 4)
- CGRRF1 (cell growth regulator with ring finger domain 1)
- CIRBP (cold inducible RNA binding protein)
- COQ7 (coenzyme Q7, hydroxylase)
- DMAC2L (distal membrane arm assembly component 2 like)
- DYNLL2 (dynein light chain LC8-type 2)
- EAPP (E2F associated phosphoprotein)
- EID1 (EP300 interacting inhibitor of differentiation 1)
- ENDOV (endonuclease V)
- ENTREP1 (endosomal transmembrane epsin interactor 1)
- EPM2AIP1 (EPM2A interacting protein 1)
- EZH1 (enhancer of zeste 1 polycomb repressive complex 2 subunit)
- FAM13C (family with sequence similarity 13 member C)
- FAM218A (family with sequence similarity 218 member A)
- FAM219B (family with sequence similarity 219 member B)
- FAM47E (family with sequence similarity 47 member E)
- FBXW4 (F-box and WD repeat domain containing 4)
- GMPR2 (guanosine monophosphate reductase 2)
- HDHD2 (haloacid dehalogenase like hydrolase domain containing 2)
- IGIP (IgA inducing protein)
- INO80B-WBP1 (INO80B-WBP1 readthrough (NMD candidate))
- IVD (isovaleryl-CoA dehydrogenase)
- JADE1 (jade family PHD finger 1)
- KLHDC1 (kelch domain containing 1)
- KLHDC2 (kelch domain containing 2)
- LYRM9 (LYR motif containing 9)
- MBIP (MAP3K12 binding inhibitory protein 1)
- MIPOL1 (mirror-image polydactyly 1)
- MISO1 (mitochondrial inner membrane subdomain organizer 1)
- MORN4 (MORN repeat containing 4)
- MPI (mannose phosphate isomerase)
- MRFAP1L1 (Morf4 family associated protein 1 like 1)
- MTERF2 (mitochondrial transcription termination factor 2)
- MTERF4 (mitochondrial transcription termination factor 4)
- NDFIP1 (Nedd4 family interacting protein 1)
- NDUFA5 (NADH:ubiquinone oxidoreductase subunit A5)
- NUMA1 (nuclear mitotic apparatus protein 1)
- PDE8B (phosphodiesterase 8B)
- PEBP1 (phosphatidylethanolamine binding protein 1)
- PHF1 (PHD finger protein 1)
- PIGH (phosphatidylinositol glycan anchor biosynthesis class H)
- PNPLA7 (patatin like domain 7, lysophospholipase)
- PRKD1 (protein kinase D1)
- PTGR2 (prostaglandin reductase 2)
- RALGAPA1 (Ral GTPase activating protein catalytic subunit alpha 1)
- REEP5 (receptor accessory protein 5)
- RIC3 (RIC3 acetylcholine receptor chaperone)
- RNF146 (ring finger protein 146)
- RPS6KA6 (ribosomal protein S6 kinase A6)
- RRAGB (Ras related GTP binding B)
- RWDD2A (RWD domain containing 2A)
- SAV1 (salvador family WW domain containing protein 1)
- SEC22C (SEC22 homolog C, vesicle trafficking protein)
- SERINC4 (serine incorporator 4)
- SH2B1 (SH2B adaptor protein 1)
- SIRT3 (sirtuin 3)
- SLC25A21 (solute carrier family 25 member 21)
- SMAD9 (SMAD family member 9)
- SMDT1 (single-pass membrane protein with aspartate rich tail 1)
- SNRPN (small nuclear ribonucleoprotein polypeptide N)
- SNURF (SNRPN upstream open reading frame)
- SVIP (small VCP interacting protein)
- TCEAL3 (transcription elongation factor A like 3)
- TDRP (testis development related protein)
- TEF (TEF transcription factor, PAR bZIP family member)
- TIGD7 (tigger transposable element derived 7)
- TLCD5 (TLC domain containing 5)
- TMED4 (transmembrane p24 trafficking protein 4)
- TMEM42 (transmembrane protein 42)
- TMEM80 (transmembrane protein 80)
- TMEM8B (transmembrane protein 8B)
- TOM1L2 (target of myb1 like 2 membrane trafficking protein)
- UBXN6 (UBX domain protein 6)
- WBP1 (WW domain binding protein 1)
- WDR6 (WD repeat domain 6)
- ZBED8 (zinc finger BED-type containing 8)
- ZBTB22 (zinc finger and BTB domain containing 22)
- ZBTB4 (zinc finger and BTB domain containing 4)
- ZCWPW2 (zinc finger CW-type and PWWP domain containing 2)
- ZFP2 (ZFP2 zinc finger protein)
- ZMYND11 (zinc finger MYND-type containing 11)
- ZNF135 (zinc finger protein 135)
- ZNF19 (zinc finger protein 19)
- ZNF471 (zinc finger protein 471)
- ZNF540 (zinc finger protein 540)
- ZNF821 (zinc finger protein 821)
- ZNF844 (zinc finger protein 844)
- ZSCAN18 (zinc finger and SCAN domain containing 18)
